Organism: Arabidopsis thaliana
Source: AGRIS AtRegNet (part 3 of 3)

DAP-seq targets, PMID 27203113, continued:
AT5G51770, CLC-D, SERAT2;1, AT4G34450, AT3G05980, AT1G08315, AT5G50150, HIT1, AT5G14920, AKR4C11, AT1G25530, AT5G05370, ORP2B, FIP2, AT4G33666, AT1G53970, AT5G60840, AT2G03380, WIH1, AT1G72180, AT2G01755, AT1G13360, TRM25, IMD3, BUB3.1,
OMT1, TET15, AT4G31615, AT1G11572, AT3G53810, AT4G04790, RALFL17, AT5G41620, AT4G35380, AT1G75960, CLV1, ZIP1, AT4G29100, AT3G14740, AT3G04850, AT3G02840, PMSR2, AT5G15000, AT2G44530, AT5G16380, AT1G17510, AT5G07730, AT1G76600, LCV3, MRE11,
AT2G04570, AT5G49170, AT5G16280, EXL4, AT1G75160, AT5G66240, PIP2E, AT1G08170, AT2G03550, PXY, GA2OX6, PFK1, AT1G74470, OFP11, AT3G21781, AT1G72820, ATCTH, AT1G68440, AT1G16800, AGP9, SCO3, A/N-InvD, AT3G26560, AT5G19700, LSH7,
AT1G04810, AT4G17940, EXPB4, AT3G44800, AT1G53163, AT1G76610, AT5G63130, AT5G19110, AT1G05540, BBX18, EMS1, AT3G04930, AT1G03070, RXF26, AT3G15357, AT3G20978, AT5G24100, AT2G36630, AT5G65540, AT2G21780, BEN1, AT2G33255, MIF3, AT4G19740, PLL3,
MAKR1, AT3G43110, AT2G32450, RABA5E, AT1G18030, AT1G65270, AT5G06580, VAR3, AT1G16570, AT2G41870, AT3G02220, ACT8, AT3G06310, FY, AT2G35945, BRD4, bZIP52, AT5G25550, AT3G53930, AT2G38260, AT3G60960, MSL6, AT2G44630, AT3G25240, HCF107,
AT2G13240, AT3G23200, AT3G15604, AT2G42340, AT3G24860, PANB2, PGDH, AT4G03010, AT5G52067, AT4G18230, CYP81H1, AT5G11000, AT4G12240, LHCB4.2, AT4G17440, AP2, EMB2453, RID2, AT5G24070, UMAMIT47, RPT1A, CYP81F3, AT5G47050, ATE1, CAM3,
TUB9, APE1, AT2G26030, AT2G02148, AT2G38500, AT1G64020, AT3G45540, AT3G55140, AT2G25570, NHL1, AT2G28620, J11, NFD4, AT1G22420, AT5G48240, AT1G35516, AT2G16890, AT1G30080, CNX1, AT1G32250, PUB25, AT3G26490, AT2G22340, AT3G10040, SPS2,
AT1G67050, RSH2, PTAC3, PHT4;2, CLPP5, AT3G12100, AT1G31310, NRT1.1, GLIP2, DOG1, AT1G05291, AT5G11700, KCR1, MMZ1, ELI3-1, COL5, AT5G01380, AT4G03405, AT5G56020, AT3G59470, AT1G05270, RKD5, AT1G70570, AT5G58830, CHIL,
AAE14, IP5PII, ACD5, CDSP32, AT3G13686, AT4G08540, RID3, AT4G11020, PPD6, AT4G26450, AT5G10130, AT5G01595, AT1G75640, RHC2A, AT3G29075, AT4G34840, UMAMIT2, AT3G26770, FLA12, AT1G80130, AT5G61200, RHA1, AT1G08900, LTI78, AT5G03660,
RUS2, EDA18, AT5G66330, mtLPD1, PEL3, AT3G10080, AT1G33290, AT2G35200, AT3G19500, XID, AT5G11550, AT5G20400, PIP1B, AT1G55590, AT1G48580, AT5G44260, AT2G05920, ASG3, LPR1, AT5G11840, AT1G34350, AT2G12461, FRL2, AT4G17483, AT5G67550,
AT3G26070, AT4G34215, AT5G60710, AT2G36330, PMM, AT1G07615, AT1G11940, AT5G35170, FLR1, AT4G09670, AT5G20170, UXS1, CNX7, NAC005, AT3G55690, AT1G17640, RIC1, AT5G11850, AT3G61490, NSP5, AT4G02210, LUT2, AT2G35859, AT5G36210, BRU6,
AT2G07042, NAC017, RABE1b, MCCA, EDS16, AT2G30230, CYP71B28, AT2G40230, AT4G25390, CRK7, AT1G33890, LOV1, AT5G39350, CIP8, AT5G08400, AT1G09010, RHD1, AT1G68360, AT5G14450, AT5G50340, AT5G40720, UBP13, AT3G01331, AT1G15730, VTC2,
PFI, AT5G60990, AT1G36220, AT1G68600, AT3G56030, ENODL2, RPA1A, AT2G19572, AT2G19780, sks5, AT3G51450, AT1G78810, AR401, AT1G20430, AT3G01850, WRI4, ESB1, UDG4, AT1G73602, AGT3, AT3G45770, AT1G73810, AT1G16630, AT2G23960, AT1G80690,
TGA4, TOC64-III, AT5G49690, PHYB, MYB34, LRB1, SFR6, ENODL8, PnsB3, AT1G63810, AT4G10110, ERF15, AT5G23130, AT2G39710, ALE2, AT5G49215, FC1, AT5G67265, AT4G02100, AT4G30880, AT1G70150, AT1G80150, AT4G38932, PnsB1, AT5G40190,
AT1G79600, AT3G12440, AT1G22330, GPAT5, AT1G35430, AT1G07400, AT3G05950, MEE23, AT2G43800, AT1G75980, PMDH1, MENG, BAN, AT4G27880, APK4, NSL1, AT4G14720, AT4G17070, AT4G36580, AT2G40640, AT4G29905, AT1G51040, CXIP2, MYB24, GRF8,
GDH2, AT5G51500, GLR1.1, AT1G15290, AT3G61010, AT1G72175, MAP18, AT3G58760, AT5G49138, XTH30, AT3G10950, AT5G24650, AT1G72950, RSH4, CYP81D8, AT4G21437, AT5G17670, MAM1, ACBP4, PPR336, PAL1, AT3G19680, AT3G19620, AT2G44340, AT5G06330,
HB34, AT3G16040, SDG20, ADR1-L2, NodGS, AT3G20510, ECB2, CYCA1;1, EMB1674, AT2G18400, AT5G39865, AT1G54010, AT5G47480, AT3G44690, AT5G14240, CYP78A6, AT4G18400, AT5G09580, AT2G47330, LAC8, BAM3, AT3G49115, AT3G14260, AT3G25210, AT3G12420,
AT1G18540, AT1G09157, AT2G22821, AT1G17520, AT1G70340, AT3G52610, arpc2b, IRX14, VFB2, GH9B8, AT3G06240, AT1G51370, AT5G59990, AT3G27640, ATS3, LTL1, AT4G28080, AT4G02030, AT1G56290, SKIP16, AT5G20550, AT3G11580, AT1G28540, AT3G14920, YUC6,
AT5G16550, LCBK2, MC2, AT1G07560, PKp3, AT5G45740, AT5G50780, AT2G02960, AT1G72530, AT3G60480, AT3G46220, ATBETAFRUCT4, AT5G17040, AT5G06750, AT1G75900, BGAL5, AT1G10850, AT1G71780, RIP1, AT4G19830, AT1G79870, AT5G06700, MCM5, AT5G43930, AT5G50410,
AT5G16500, WRKY29, AT3G47530, AT1G71360, RBL2, CIPK9, SECE1, AT1G18530, TPS10, ATHM2, AT4G16670, ZFP1, AT1G19900, AT5G37732, AT4G15755, CHR1, AT2G25200, AT2G23890, AT4G21700, AT1G76380, AT5G22340, EMB2730, AT5G19750, MYB4R1, AT2G46560,
AT3G12370, AT1G77890, AT1G16870, BZIP61, AT5G41612, AT5G03610, AT1G78400, AT3G54080, AT5G62610, AT2G46220, AT2G41750, COPT5, emb1796, CIPK25, AT4G25835, GDPD5, AT2G34080, CLE13, AT4G34265, AT4G14905, LAC12, AT1G64618, AT3G51990, TAG1, AT4G12825,
AT1G62870, AT3G07930, AT4G17080, AT4G15390, AT3G06590, AT1G17147, AT2G25250, AT4G15020, LBA1, PLP8, GH9B1, AT4G17100, AT5G51080, AT3G21330, AT2G01970, NHD1, AT1G75890, AT5G43530, AT4G33160, MRL1, ATARCA, GDH1, AT2G37400, MAP1C, AT1G34575,
AT4G24320, AT3G53580, AT4G33040, DRP3B, AT5G45560, AT1G07160, PRHA, AT5G13340, AT2G27660, HCEF1, NTMC2T5.2, ISA1, STE1, GXMT1, AT1G72790, UK/UPRT1, AT5G11970, ARGOS, AT3G24570, AT2G38695, AT5G11010, GA3OX2, SUP, AT3G25290, AT5G48900,
scpl16, AT1G06590, LAF3, AT3G07460, AT4G06598, AT4G32590, AT1G77992, AT5G41800, APO3, NAC103, CLE27, BZIP28, AT2G42040, SC35, AT1G80555, AT2G46730, AT3G02650, RHS13, AT5G26749, ACBP3, AT2G31600, NAC048, AT5G66720, AT2G04378, GLIP4,
AT1G49390, AT4G39860, AT5G17600, AT5G47940, AT1G75300, AT3G24000, AT1G20410, CESA4, AT4G13615, AT2G05120, AT3G20680, OFP16, AT2G37000, AT5G45700, AT5G56610, ACA.l, AT5G45360, AT1G32740, AT3G01142, AT3G17920, AT1G11560, AT3G18310, RAD23B, AT4G09340, bHLH11,
AT5G21050, ARF10, AT5G18550, AT1G61740, AT5G09390, AAP3, LECRKA4.3, AT4G18660, OBP4, AT2G38690, COBL10, AT3G55420, SEF, PP2A-2, PSAE-1, LGT9, AT1G75090, ACI1, HGO, AT3G53040, AT2G38730, HAI3, CYCD1;1, AT5G66052, AT3G15530,
AT1G10020, ALN, AT1G04770, AT2G42550, AT3G28350, HY5, AT3G02710, TMN1, AT2G30120, AT5G22160, RS2Z32, AT3G18420, MAB1, AT3G48205, AT1G76070, AT2G03960, AT3G27340, AT3G48425, GulLO3, RecQl3, AT1G79030, AT1G76170, AT3G01705, AT1G15140, SPL7,
NEDD1, AT5G66940, HVA22H, AT2G42710, INT4, KCO5, AFP1, AT1G19310, MEE15, ckl3, YUC7, HDR, MBD6, AT1G56540, UGT84A3, AT2G34010, HAM3, AT2G39620, AT5G58950, MSS1, AT5G55100, PRP39-2, VP2, AT3G45935, GLU2,
AT3G03180, FRUCT5, XRN3, NF-YC7, AT4G32290, ACR7, AT4G33500, ABCG11, AT5G43020, AT4G18940, MEI1, RABA4E, CSLB06, VAP27-2, NFU4, AT2G18162, TTL3, AT2G24060, AT1G61670, MBD9, TBL1, MYB57, RFC1, TRXF2, AT4G02160,
AT2G42780, SR1, BIG, AT2G16460, AT1G43005, AT1G77060, NS1, UGT78D2, MAP70-2, AT5G61710, AT1G71528, CYP77B1, WAVH1, AT4G30150, AT5G09620, CLC-A, AT1G10740, PEX1, C/VIF2, CYP81F2, AT1G71910, AT5G25475, AT3G15450, AT5G35090, TBL23,
MED21, AT3G45880, AT5G08110, AT3G22490, SRS5, DGK3, ILR3, AT2G28480, AT1G77932, CLH1, cICDH, AT2G45590, AT1G32570, AT2G04940, AT3G57790, CLPS3, AT5G03620, AT1G70350, AT2G17670, ETR2, AT5G40110, AT1G62045, AT5G49920, AT3G19320, RHA3B,
CYP86C3, RPS2, FASS, YLS5, MLH1, CRF1, AT3G18870, AT5G25940, AT3G12430, MMH-1, AT4G18060, REV3, RD22, AT3G54250, AT2G40860, AT1G49170, RPI2, WHY1, TDT, ZFHD1, SHV2, TRFL6, MORF4, AT2G25760, PLL1,
CEL2, AT4G36660, AT4G05150, NAC099, SYTD, AT3G47610, AT4G17840, AT2G27580, GLN1.3, AT2G39530, HHP3, AT2G33847, AT5G18780, NAC064, UNE17, AT1G31490, WDR5b, LACS6, AT5G57400, AT4G39360, AT3G06750, CYP77A9, AT3G05270, AT1G78020, AT1G72090,
AT3G19910, AT3G16350, AT5G63380, AT3G55430, AT4G05475, AT1G21630, PHOS32, AT5G11130, AT2G41945, STIPL1, AT1G28000, BG3, FIB, DEG1, AT5G03390, AT2G34585, AT5G06120, AT2G24420, DOR, SULTR4;2, AT5G55340, RAT5, AT1G78110, iqd21, AT1G01930,
ABCF3, GAUT13, PDE149, AT2G36295, FUT4, ALE1, CYS2, AT3G22845, APD1, AT3G18180, AT2G44130, AT4G11230, AT3G17120, AT3G16020, AT5G55507, AT2G18670, AT2G26440, AT1G31710, AT1G78560, AT5G12010, AT5G41940, AT2G18100, AT5G54240, IMS1, AT3G20350,
AT5G66820, UGT87A2, AT1G10690, AT5G51490, AT3G46070, AT4G12870, AT4G13010, AT2G22690, AT2G33490, AT4G02940, AT5G66440, AT1G16840, AT1G74010, RAD51C, ROP2, AT2G25625, AT5G03590, PLAT3, AXR3, AT2G46150, AT1G03660, AT5G54300, AT5G38710, AT3G60730, EIP9,
ZTL, AT3G07080, AT1G18740, PRP1, DRM2, AT5G18850, AT2G20930, ATMDAR2, AT4G22160, AT4G38040, AT5G14130, AT3G24240, XBAT31, LOX6, AT1G13780, AT3G47410, AT1G27880, AT5G02910, AT2G33680, PGR7, TLP7, AT3G08810, ATL43, AT3G17830, AT5G64541,
PSD1, AT2G25430, GSTU14, AT5G16640, AT3G06440, WOX7, AT4G19112, AT5G25770, AT5G51010, AT3G57170, AT2G20690, AT4G31180, AT2G45780, AT4G13270, AT5G55045, AT1G32890, AT3G23770, AT1G78060, UKL5, AT1G65710, AT2G16760, AT1G48610, PTAC15, AT3G44840, AT3G61750,
AT4G32920, BIM2, AT5G65220, AT1G31450, AT5G51610, PKP-ALPHA, AT1G13820, AT3G22970, HBT, LRX3, SAC3A, AT2G43465, DCF, UGT88A1, AT2G33690, AT4G20080, AT3G13210, AT4G01200, AT4G39670, AT1G77090, NRT1.6, AT1G65000, AT1G30280, AT1G43886, AT1G48570,
LOX1, AT4G33940, FBH4, AT4G01090, AT4G00090, AT5G07152, ARR15, ABC1, CPFTSY, HB-1, AT3G20990, TDP1, MSL9, AT3G53190, PYE, GAE5, TPS02, AT1G17430, AT1G71530, HDA6, GS1, AT1G76020, AT5G44005, AT2G41150, AT4G29260,
TOC75-III, VFB3, AT4G05460, EMB2219, PHB2, MED22B, AT1G52770, HSF4, AT2G46040, AT2G23910, AOC3, IAA5, GNA1, AT1G14240, AT5G61220, NTRC, ILA, FRI, AT2G01023, AT5G11580, AT2G26120, NHL3, AT4G28290, AT1G63040, AT4G28940,
AT5G65550, GT72B1, AT1G78915, AT5G44040, AT5G24740, TTL1, AT1G20110, AT4G17620, E1 ALPHA, PGL2, BPM1, AT1G16550, SYP121, AAE5, AT4G29020, ABCG25, PRA1.G2, XPL1, AT4G10950, AT1G01920, PYL4, PLAT1, AT5G54520, AT3G22230, AT3G07320,
AT1G23340, ANT1, DCP2, AT3G27210, AT4G36850, AT2G38820, TRXF1, AT1G09390, AT3G01513, AT4G21820, XIP1, AT4G36180, SHH2, AT4G05160, AT1G55930, GlcNAc1pUT1, AT3G57970, TLP9, AT1G73380, RSH3, CFM2, AT3G07870, AT1G67060, AT1G45015, AT1G02700,
AT3G18300, AT1G30820, MAPKKK18, AT1G54095, IAA7, AT3G44140, AT5G34852, AT1G15970, AT5G65530, NCED4, AT1G29710, AT3G57120, AT4G30900, TOE3, AT2G42390, AT3G52730, AT4G26410, AT3G53690, AT1G61600, DIM1B, PRA1.H, AT3G24150, AT5G59450, CSLB02, P5CR,
AT1G78790, AT3G17998, AT1G13130, LUP2, AT2G43990, WOX14, ZFP5, AT5G15820, AT2G36300, AT5G14120, AT2G44600, AT3G49790, AT2G26380, TUF, AT1G69510, PFS2, AT2G38570, RLP52, AT3G12345, FBS3, AT3G49890, GDU3, AT4G18380, AT4G07408, PPDK,
AT2G45910, AT5G04610, AT5G20790, AT1G27690, WRKY51, AT3G56810, AT1G27135, AT1G61690, IQD23, AT3G62200, AGP20, AT4G35070, PFT1, AT5G24230, TOPII, CEJ1, NIP4;2, AT1G49650, EMB1865, bZIP44, AT2G33000, AT5G47860, AT5G24890, ATE2, AT1G66890,
NAKR1, AT2G33320, FRA1, PDF1B, ARF2, AT3G51120, CRF8, AT3G01300, AT1G08592, AT1G30300, MIA40, AT4G36988, ML5, AT3G24250, AT3G01325, HMG2, TPS11, AT1G76590, ATXR5, AT2G05790, AT1G24110, FBA4, AT3G53370, AT5G38680, AT1G14630,
PAL4, AT4G19800, AT3G48460, AT3G05170, AT2G29040, AT2G31240, AT4G38495, AT5G17090, AT5G01890, AT3G06600, AT1G64255, AT1G74840, RAPTOR1, AT3G57070, AT5G23680, DG1, HAP6, AT2G37730, BBX16, AT1G78620, MEF8S, 4CL5, AT5G23160, AT1G12470, PMT5,
AT4G29490, WRKY65, AT1G65030, BEH1, PD1, ESC, WNK8, QSOX1, SRO3, AT4G01650, AT4G35240, AT4G01865, AT5G03420, AGP17, AT2G34140, AT1G67365, UGT75B2, AT1G06030, AT1G65950, DDF1, AT5G57410, MIND, SHV3, MAP70-1, AT1G54620,
AT4G03120, AT5G01160, AT5G08270, KOM, AT4G29930, PAP15, ckl4, AT5G16220, PTR5, AT4G00840, GUN5, OS9, EULS3, SMT2, AT5G02330, AT4G22720, AT5G46080, AT1G11370, AT2G42240, AT3G13580, AT5G05800, PRA1.G1, FH6, PCL1, CENP-C,
AT3G49740, AT4G32160, AT4G18520, NIR1, AT5G48830, AT4G25585, pEARLI4, AT4G39470, HCC1, AT5G57480, AT5G60460, BRI1, AT3G27180, AT1G11210, AT1G52510, PMH1, AT1G31760, ILL2, KAT3, AT4G19820, SKOR, AT3G11920, cPT4, LysoPL2, ERF7,
GH9B7, GATA7, AT1G65020, AT2G37240, AT1G35220, AT1G49570, PP2-A15, LETM1, BTR1L, RABE1e, AT4G28170, AT1G73820, AOR, AT4G21910, AT1G36185, AT3G24730, AT4G03965, AT2G10530, AT4G14819, AT1G70180, EMB3119, AT1G71350, HA5, PTAC17, AT5G59410,
ROXY2, OBE1, AGD1, AT5G02240, AT1G79470, GAI, SOS5, CKB1, AT5G27990, AT5G20200, AT1G42430, AT5G56990, AT2G18570, AT1G48860, AT5G05750, ROXY1, AT1G20970, AT1G67510, AT1G21525, AT1G52087, AT5G60250, AT5G24710, AT5G01175, dNK, AT1G47340,
AT5G14900, GalAK, AT1G65280, CBL, AT1G28690, AT4G36420, GGPS2, AT3G22968, RPL15, MIR395d, AT3G56680, GER2, TBL45, APY2, AT4G15930, AT1G11200, AT2G28660, AT1G79080, AT4G28811, HB6, HAT3, PPT1, AT4G26130, AT5G10830, AT1G10530,
AT1G68490, AT3G28200, AT3G49645, EXPA5, AT2G41835, DHAR3, AT2G32235, RAD23A, AT3G43583, ALC, DGAT3, WOX13, AT5G65570, GATA9, AT2G37580, KEA5, ORP2A, AT4G26310, AT1G69900, SRX, NMT2, NRT1.7, AMP1, AT5G63940, PELPK1,
AT3G47010, ORTHL, PPK1, AT2G42835, ACS12, LHCB4.1, AT1G05150, AN, AT1G02070, DIN9, AT1G12320, AOX2, PSB27, VPS15, TT1, SQE3, AT3G47800, JAZ10, AT5G10020, AT3G09930, GAMMA-ADAPTIN 1, AT1G27100, PIP5K5, PGK1, AOX1A,
EDA32, AT5G66590, AT3G04180, DAD1, MT2B, SEC10, OPT6, TBL16, AT2G41905, PPD1, AT3G11280, AT5G40860, AT1G24095, BUD2, AT5G43640, PHP, AT4G18850, DND1, LYM1, iqd15, AT5G60750, AT1G30730, PIF4, NCED3, AT5G63620,
AT5G19950, AT2G23450, AT3G09800, PAP29, AT2G22590, AT4G19610, RABA3, AT1G24530, HDG1, AT4G21660, ETFBETA, AT5G02890, AT5G14602, IAGLU, AT5G40405, AT1G21140, CUC2, AT1G21940, AT3G12290, pPLAIIIbeta, NDPK2, AT1G66820, RCAR3, AT5G50450, DIS1,
AT5G19640, AT2G42300, AT4G21740, CKI1, AT5G14105, CRK3, AT1G52855, cwINV4, AT5G23170, CLL2, DABB1, AT4G24310, ERD7, AT3G24030, RLK902, AT3G07750, NIMIN-2, WYR, AT5G07890, AT2G15320, AIL5, AT2G17860, AT1G22730, AT2G32030, AT5G01790,
AT2G39100, MYC3, AT4G28230, AT5G67290, AT1G23000, ABI5, AT5G53050, AT2G03280, LHCA1, AT2G07687, AT3G54680, AT2G46160, AT5G64680, CHX17, AT4G29680, AT3G17350, DIR5, ATM2, AT3G51660, MEB2, ELF4, ATU2AF65A, AT1G73320, AT3G08030, AT2G25310,
AT5G33382, MMT, ALDH10A9, AT5G01170, GDU2, AT5G66558, PME61, AT4G05240, UGE2, AT4G14730, AT2G18193, AT2G20940, AT3G61300, AT4G22240, GSO2, AT1G53785, AT3G58630, AT3G18170, AT1G33270, C4H, EXO70B2, TOC1, CRCK2, EXO84B, AT4G00955,
EDS5, AT4G11040, FAC1, AT3G09060, AT3G18230, AT4G24440, AT3G10580, RGL3, AT5G51910, WRKY3, AT5G64090, EXO70D2, AT4G02400, AT1G65642, AT1G34300, AT2G32220, AT1G26090, AT1G27900, APS3, CTL2, YUC3, AT1G14345, AT5G43870, AT4G34975, AT1G61890,
AT1G04300, AT5G37690, AT3G49930, LAC10, GMII, AT1G09400, AT5G60030, KUP7, AT1G67570, SEC, EMB3135, AT5G44230, PTF1, ACR12, AT4G30690, PAL2, AT3G15480, AT1G12160, AT5G61350, AT4G07950, CPSF30, SGT, AT1G50040, CWINV5, AT3G25840,
AT5G45290, AT1G09730, AT2G25520, MYB101, AT2G38090, UGT71C4, AT1G54380, AT1G64430, AT5G21020, AT5G56040, AT1G49245, AT2G19050, AT1G76440, AT1G68670, AT1G16770, RHB1A, AT3G56820, AT5G57070, AT1G64580, ASY1, AT3G19520, PIL5, AT4G29276, SYP51, DIC3,
LEJ2, AT1G33860, AT3G21000, AT2G40200, XND1, AT1G69485, AT2G18910, AT4G16770, AT3G24070, SIP4, NAC089, AT5G48360, AT5G44450, APG7, PCK1, AT3G56890, AT1G45207, AT2G27790, AT5G11600, AT5G24080, AT5G64790, AT3G27240, AT1G01390, AT5G62840, AT1G73240,
ATLP-1, AT1G09580, NPH3, AT5G24990, WRKY4, AT5G66840, CYCD5;1, AT1G23710, AT4G13360, TSL, AT2G25460, RAB1C, AT1G54200, FBS2, ADF9, HCF109, DEAR3, LOI1, AT1G50890, AT5G28515, MCA1, TOM2B, AT5G25820, AT4G25330, AT1G30945,
AT3G15700, DHNAT2, AT3G57110, CDF2, GSTF10, AT4G22750, AT5G48570, AT2G46300, AT2G45610, UBQ10, AT5G43403, CYP710A2, SUC1, AT2G21430, CYP83B1, PP2-A11, XRCC3, AT1G80540, AT1G03560, AT1G71810, AT3G24460, AT2G37150, AT1G68730, AT1G03440, SRS,
MBD4, AT4G00030, AT3G02430, AT4G28890, AT1G04280, AT5G21070, SUC2, DOT5, AT2G47830, ADC2, AT5G67000, LACS7, AT1G72510, AT4G01328, AT3G25870, APT4, GILP, AT1G33250, AT1G17310, BCAT3, PYD4, CYP721A1, UPL6, SLD2, AT5G02530,
TTG1, FLA15, XRN4, AT4G08360, AT5G63000, AT3G10720, GLK2, AT1G30757, WLIM1, AT1G67865, AT1G48280, AT1G03730, GAMMA-TIP, TCP8, AT5G58000, AT5G01320, AT1G11920, SNL1, AT4G16450, AT2G36690, CYP71B6, AT4G36010, AT5G28040, EXPA7, AT5G41390,
PAA2, AT3G19895, AT1G53233, AT1G55450, MKS1, AT5G02370, AT4G20840, emb2731, AT5G35930, AT1G70220, ZIP2, AT3G62370, EIF3E, AT3G62529, OCP3, AT5G04320, AT3G09470, AT4G26542, AT2G43870, IQD16, AT1G75800, AT1G14780, AT1G51355, AT1G29160, RKL1,
PAB8, AT4G32510, CSY2, AT1G20530, AT4G17680, AT2G45060, AT1G49032, AT3G49725, EBS5, AT3G61810, AT5G42825, AT5G39880, FLA2, ATOEP16-2, MAN1, DPBF2, AT1G25375, PMS1, AT4G16190, GATA3, AT2G42140, AT3G21215, AT2G24580, AT5G44060, OFP12,
AT1G77855, AT5G65860, AT3G09550, STN7, AT5G05200, AT3G57100, XYL1, ATDUF1, AT3G21710, AT2G47115, AT4G18970, AGT, CCR1, RAN1, AT1G75230, PYL13, ERL2, EGL3, AT2G25964, AT3G44950, AT3G15430, PHT1;9, AT1G61850, AT5G49840, AT3G05620,
AT4G17760, RD2, AT5G62290, AT3G14185, ABCG40, AT1G26270, NAP57, AT5G60820, AT1G19380, KCS18, BAM4, AT3G15290, XF1, AT2G33435, KAI2, AT3G62450, PPR2, CDC2, DUF6, AT1G20370, AT5G15870, AT2G47370, CIP111, CBF2, AT2G02730,
AT4G02340, AT2G30270, AT4G02425, AT2G32000, AT1G49140, SIEL, AT3G55520, PYL6, AT2G21195, AT1G52000, ALDH11A3, CRK6, AT4G15260, AT4G20220, AT5G05450, AT1G30800, HDH, AT5G48440, AT5G64830, WAVE5, PTR1, AT3G09960, PYM, AT3G49820, FLA18,
PIN6, AT1G66760, bZIP7, BPC6, AT5G55860, PRP40B, AT5G03820, RPL12-A, AT2G27830, ECI1, CIPK1, AT4G26680, ESP1, AT5G40000, LYM3, CBSX5, AT5G21130, CKS, AT5G43100, AT1G77730, AT5G41770, AT1G19030, AT1G33590, WRKY27, G6PD2,
AT3G49900, AT1G05040, AT5G17840, AT3G06150, AT4G35140, AT5G17000, PSD3, AT4G32700, AT3G45740, SYP71, NOP56, AT2G22820, WOX8, AT3G09750, AT1G16500, AtPOT1a, AT5G01420, AT5G23250, AT1G12000, AT2G44670, AT5G08320, AT3G20820, APD2, AT2G27730, SR34b,
AT2G34210, AK-HSDH I, AT5G55050, BGAL17, AT4G36032, AT3G60110, AT1G49470, ABCI1, AT3G48410, ABCB29, AT3G51870, DMP2, TOM22-I, AT4G32090, AT4G14930, CYP76C7, AT2G03950, GAE1, AT5G09570, AT3G04980, Cand7, BAM5, AT3G54390, AT3G09280, ABCG18,
AT2G18770, AT5G06280, AT2G21990, AT4G15975, TRM11, AT2G24130, GLP10, RD19, AT3G59300, LTPG2, AT2G05915, DEG2, CYP714A2, RAV1, PIP2;4, AT3G01430, AT4G39955, AT1G25520, HUB2, AT4G08351, AT4G01210, CXE17, AT2G45630, AT2G22610, AT1G26690,
HOS15, AT3G03080, AT4G38760, PGR3, AT5G05330, AT1G12390, AT5G04235, AT4G25090, AT4G08460, AT3G25030, NAT12, AT2G40360, AT1G67000, G2484-1, AT2G15300, AT1G20520, SETH5, RAD23C, AT3G04410, ATS1, KICP-02, AT3G02250, RALFL24, AT1G18415, AT5G11960,
AT1G78150, AT1G76720, AT3G18950, AT4G30097, AT3G61920, NCED6, AT3G03980, PERK4, AT5G07150, AT1G77010, AT4G12980, LPA2, AT4G19380, HB33, ERF14, TRM10, AT5G05210, AT3G15780, AT1G11220, AT3G08670, AT4G13110, AT1G74055, AT1G60420, LTI65, 4CL2,
AT3G56900, AT1G62970, AT4G16563, UVH3, DET2, AT1G22680, OTP43, GH9A1, MEE12, AT1G77400, EME1B, ENODL4, AT3G52790, VIM1, AT1G74620, AT1G14040, MAF5, EMB93, AT5G14011, LTO1, AT3G48800, AT5G14790, AT3G50835, AGP18, OFP6,
AT1G20570, AT5G35970, ATXR2, AT1G28410, NIG1, WRKY42, AT5G41330, AT2G30160, AT5G14990, AT1G79060, AT3G23750, AT3G27220, AT5G14730, AT2G16980, AT3G62990, AT3G15040, WRKY70, AT2G34820, AGP7, AT5G40660, AT5G03140, AT1G73440, CRK15, AT2G22335, AT5G56590,
ORP1B, AT4G22980, POLD4, MKK7, AT2G19060, AGD6, AT3G11420, AT3G12410, AT1G30475, EMB3136, AT4G19110, AT3G48510, CDA1, AT3G06670, PP2-A13, HIPP22, AT3G51440, AT5G55680, AT3G22250, AT1G66430, AT4G26055, AT1G47765, RPS4, AT2G46915, PSAH2,
IRX3, AT1G01180, AT1G22550, AT4G06744, AT1G15825, SDR5, MBD8, PME3, CLE10, AT2G07767, WAG1, AT3G59068, APM1, LIL3:1, AtS40-3, AT3G25430, U2AF35B, AT1G18700, AT5G20370, 3BETAHSD/D2, AT2G21290, AT4G16640, PECT1, AT5G25070, AT5G05240,
ATP3, UBP17, AT2G36090, TET4, AT1G15060, AT4G28650, AT2G05755, AT5G63120, AT1G71900, AT1G52085, GDPD2, AT5G44760, rps15ae, AT1G11915, TERT, CLS, AT2G40240, TCP10, AT5G05110, AT4G24860, AT3G14060, AT1G79540, IMD2, CNX3, AT3G56360,
AT5G59732, ZF2, AT5G37540, HTA7, AT4G39795, ERF9, AT5G52030, AT3G07340, AT3G45040, AT2G36210, FRS7, YLMG1-1, AT5G27920, BSK3, AT3G03890, PI-4KBETA2, AT1G56720, CBP60G, AT1G21010, IRX12, AT1G31175, NAKR3, AT2G29970, GAMMA-VPE, OPT4,
AT2G20330, AT5G17250, AT3G15090, AT3G47670, HAT2, LINC2, AT3G07250, CYP89A7, AT1G02960, AT2G27680, EMB3142, AT3G53730, AT5G42720, AT3G56750, CAF1a, AT3G23255, AT3G10060, AT1G32910, AT1G16510, AT4G16235, AT3G12143, AT2G29210, AT1G28390, HEXO3, AT4G31620,
AT2G47120, AT5G44950, AT2G03390, AT5G61190, AT1G33360, AT2G01080, CAT6, AT2G36950, AT3G50230, AT3G28750, AT3G05940, GLIP6, RBL1, AT4G03150, AT5G41710, AT1G80140, AT3G12502, AT1G31720, MNP, AT5G67350, AT3G05300, CYP81D11, GCL1, AT5G22450, AT4G28670,
AT2G28140, ACA10, AT2G23370, SAR1, ZCF125, PEX3-1, AT3G02670, AT1G68875, AT1G16850, AT1G05870, STY1, AT5G64380, AT5G22460, AT5G16120, MAP70-3, AT2G44040, AT3G22070, AT1G06020, TCP15, AT1G03960, AT2G29670, AT5G06410, ADF5, AT3G60680, AT3G62160,
POLD3, AT1G35210, FRA8, AT3G28040, AT1G11655, CYP71B18, MTR4, AAP2, CYP71A25, AT1G05790, FACT, EER4, AT3G14330, HISN5B, AGC2-1, AT1G18382, AT3G04050, AT3G52155, LFR, G4, PP2-B15, AT4G14920, AT4G37095, GONST2, AT4G10940,
ADT6, BI1, AT5G24165, AT2G45840, UBC1, NAGK, NF-YB12, AT2G33010, PAP22, UGT71C3, AT1G04910, AT4G29890, NRT2.5, c-NAD-MDH1, PDE331, CIPK16, AT5G52970, AT4G25070, AT1G27000, TPR12, AT1G21730, AT2G30760, AT5G44300, AT1G22190, AT3G15830,
CLC-E, SDG16, AT4G30250, AT1G06760, ASPGA1, LPPepsilon2, NGA1, AT4G11870, PTAC9, RPA2, TCH2, AT1G31240, LHCB4.3, LOS2, LACS1, PWP2, AIR9, AT1G24290, AT3G59480, AT1G56670, TIC55-II, LIG6, ERF38, AT4G16810, PATL1,
AT3G62070, AT1G26940, AT4G02040, AT2G46192, AT5G40460, AT2G41120, AT1G11070, ftsh10, AT1G74250, AT3G01450, DIN10, PIFI, AT1G17450, AT3G27400, AT3G04190, OVA4, AT1G05840, NOA1, AT3G20898, AT5G52380, AT4G26965, AT5G09800, PRA8, CRK19, AGL79,
AT2G44010, AT2G38480, UGT71B1, RAP2.4, MYB3R-5, AT1G51580, AT1G02650, AT4G27240, AT2G39670, AT2G47310, AT1G20670, RDUF2, AT4G08263, AT5G44410, AT3G04181, AUD1, AT1G48550, AT1G74940, AT5G58660, GC5, AT4G05030, AT4G16040, AT5G37840, ITPK4, CCT1,
AT2G23120, TRX z, AT5G42440, AT3G15010, AT2G03667, FRS8, SUVH9, AT3G17365, AT2G01810, AT5G35777, NADK2, KNAT7, AT1G43900, AT1G29530, SUE4, AT4G09170, AT2G48030, KNAT6, AT1G14020, AT3G19002, AT1G53039, AT5G41670, CCB4, SRO2, AT1G14010,
LHCA4, AT3G19020, AT3G01750, PHB, AT5G14390, HAM1, EXP3, AT3G44710, HB16, AT1G50740, AT2G21500, GIK, AT3G62000, AT3G27320, AT1G72130, SCPL34, PDLP6, AT5G07170, AXS1, AT5G57710, PREP2, HK5, AT1G20490, AT3G48240, AT4G32080,
AT1G36050, AT3G53970, UCC2, AT2G13660, AT4G37250, AT4G00560, AT1G59910, AT1G07860, PRP4, AT4G16060, AT2G45540, RLP13, AT1G17620, AT4G23610, GRX480, GTE6, AT4G25170, RLP29, AT5G02570, CAF2, AT1G23780, AT2G42700, SLP2, UCNL, AT5G44570,
CSY3, AT2G38100, AT5G27370

Transcription factor: AT5G05550
